Organism: Homo sapiens
Source: Rat Genome Database disease ontology annotations
Evidence codes: IAGP association of genotype and phenotype

Genes annotated directly (1):
- AQP4 (aquaporin 4): IAGP from ClinVar; IAGP from OMIM; IAGP from ClinVar PMID:25741868

Disease: Megalencephalic Leukoencephalopathy with Subcortical Cysts 4
An autosomal recessive neurologic disorder characterized by macrocephaly in infancy associated with developmental delay, delayed walking, variable cognitive decline, behavioral abnormalities, and early-onset seizures. Caused by homozygous mutation in the AQP4 gene on chromosome 18q11.
Identifier: DOID:9005247
Synonyms: Megalencephalic leukoencephalopathy with subcortical cysts 4, remitting; MLC4
Parent terms: is a megalencephalic leukoencephalopathy with subcortical cysts
